# HP_HORIZONTAL_SUPRANUCLEAR_GAZE_PALSY

Organism: Homo sapiens
Source: MSigDB 2026.2.Hs, Human Phenotype Ontology

Horizontal supranuclear gaze palsy. A supranuclear gaze palsy is an inability to look in a horizontal direction as a result of cerebral impairment. There is a loss of the voluntary aspect of eye movements, but, as the brainstem is still intact, all the reflex conjugate eye movements are normal. [https://orcid.org/0000-0002-0736-9199]

Members (5):
ROBO3, HOXA1, DCC, GBA1, EEFSEC

Exact source: HP:0007817
